Organism: Homo sapiens
Source: Gene Ontology annotations
Aspect: biological process
Evidence codes: IDA direct assay; IEA electronic annotation; IMP mutant phenotype

Genes annotated directly (9):
- UROS (uroporphyrinogen III synthase): involved in, IDA PMID:18004775; IEA
- HMBS (hydroxymethylbilane synthase): involved in, IDA PMID:18004775; IEA
- CPOX (coproporphyrinogen oxidase): involved in, IDA PMID:7987309; IEA
- UROD (uroporphyrinogen decarboxylase): involved in, IDA PMID:11069625; IEA
- ALAS2 (5'-aminolevulinate synthase 2): involved in, IDA PMID:2050125
- PPOX (protoporphyrinogen oxidase): involved in, IDA PMID:7713909; IEA
- ALAD (aminolevulinate dehydratase): involved in, IDA PMID:11032836; IEA
- ALAS1 (5'-aminolevulinate synthase 1): involved in, IEA
- FECH (ferrochelatase): involved in, IDA PMID:27599036; IEA

Shown not to apply (1):
- ABCB6 (ATP binding cassette subfamily B member 6 (LAN blood group)): involved in, IMP PMID:22655043

GO term: heme B biosynthetic process
The chemical reactions and pathways resulting in the formation of heme B, a Fe(II) porphyrin complex readily isolated from the hemoglobin of beef blood, but also found in other proteins including other hemoglobins, myoglobins, cytochromes P-450, catalases, peroxidases as well as b type cytochromes.
Identifier: GO:0006785
Synonyms: haem B biosynthesis; haem B biosynthetic process; heme B anabolism; heme B biosynthesis; heme B formation; heme B synthesis
Parent terms: is a heme biosynthetic process
